# detection of chemical stimulus involved in sensory perception of sweet taste (GO:0001582)

Organism: Mus musculus
Source: miEAA, GO Annotations indirect mature

microRNAs (16):
mmu-miR-1b-5p mmu-miR-297b-3p mmu-miR-329-3p mmu-miR-362-3p mmu-miR-466a-3p mmu-miR-466b-3p mmu-miR-466c-3p mmu-miR-466d-3p mmu-miR-466e-3p mmu-miR-466f-3p mmu-miR-466i-3p mmu-miR-466m-3p mmu-miR-466n-3p mmu-miR-466o-3p mmu-miR-466p-3p mmu-miR-467g
